Organism: Rattus norvegicus
Source: Rat Genome Database disease ontology annotations
Evidence codes: ISO sequence orthology

Genes annotated directly (1):
- Kcnmb1 (potassium calcium-activated channel subfamily M regulatory beta subunit 1): ISO from CTD; ISO from OMIM

Disease: Diastolic Hypertension, Resistance to
Identifier: DOID:9008282
Synonyms: KCNMB1-RELATED CONDITION
Parent terms: is a hypertension
